negative regulation of interleukin-32 production (GO:0150190)
Homo sapiens, miEAA, GO Annotations mature

microRNAs (1):
hsa-miR-29b-3p
